Organism: Homo sapiens
Source: miEAA, NPInter mature

microRNAs (12):
hsa-miR-149-3p, hsa-miR-25-3p, hsa-miR-296-3p, hsa-miR-31-5p, hsa-miR-323a-3p, hsa-miR-3529-5p, hsa-miR-361-3p, hsa-miR-379-3p, hsa-miR-505-3p, hsa-miR-543, hsa-miR-665, hsa-miR-93-3p

microRNA set: DHX9
